microRNA set: mir-181
Species: Gallus gallus
Database: miEAA, miRBase Family precursor

microRNAs (4):
gga-mir-181a-1, gga-mir-181a-2, gga-mir-181b-1, gga-mir-181b-2
